Organism: Homo sapiens
Source: miEAA, NPInter mature

microRNAs (53):
hsa-miR-1184, hsa-miR-1207-3p, hsa-miR-1261, hsa-miR-1287-5p, hsa-miR-1288-3p, hsa-miR-1294, hsa-miR-138-2-3p, hsa-miR-140-3p, hsa-miR-15a-3p, hsa-miR-15b-3p, hsa-miR-16-1-3p, hsa-miR-1908-5p, hsa-miR-1909-3p, hsa-miR-1912-3p, hsa-miR-195-3p, hsa-miR-1976, hsa-miR-200c-3p, hsa-miR-218-1-3p, hsa-miR-2278, hsa-miR-296-3p, hsa-miR-29a-3p, hsa-miR-29b-2-5p, hsa-miR-29c-3p, hsa-miR-3151-5p, hsa-miR-3155a,
hsa-miR-3169, hsa-miR-3179, hsa-miR-326, hsa-miR-330-3p, hsa-miR-424-3p, hsa-miR-484, hsa-miR-497-3p, hsa-miR-503-5p, hsa-miR-505-3p, hsa-miR-518a-3p, hsa-miR-520f-3p, hsa-miR-520g-3p, hsa-miR-520h, hsa-miR-527, hsa-miR-550a-3p, hsa-miR-599, hsa-miR-600, hsa-miR-601, hsa-miR-608, hsa-miR-621, hsa-miR-631, hsa-miR-646, hsa-miR-663a, hsa-miR-6838-5p, hsa-miR-767-3p,
hsa-miR-92a-2-5p, hsa-miR-934, hsa-miR-942-5p

microRNA set: ANKRD13B
